Cell type: Naïve cell, Spleen
Species: Homo sapiens
Database: CellMarker 2.0
Papers: scRNA-seq assessment of the human lung, spleen, and esophagus tissue stability after cold preservation. Genome biology 2020 (PMID 31892341)
Tissue: Spleen
Condition: normal

Marker genes (1):
- LEFT: experiment (PMID 31892341)
